# Z1.ap

Organism: Caenorhabditis elegans
Source: WormBase anatomy annotations

cell, posterior descendent of Z1.a.

Genes expressed here (3):
- cki-1 (Cyclin-dependent kinase inhibitor 1): WBPaper00029347
- cye-1 (G1/S-specific cyclin-E): WBPaper00029347
- lin-26 (Transcription factor lin-26): WBPaper00003169

Identifier: WBbt:0007027
Parent terms: is a post-embryonic cell
